Organism: Caenorhabditis elegans
Source: WormEnrichr library GO Biological Process AutoRIF
Set type: genes linked to the term through PubMed papers that mention both

Genes (16):
- cwp-5 (Coexpressed With Polycystins)
- pept-1 (Peptide transporter family 1)
- gcy-14 (Receptor-type guanylate cyclase gcy-14)
- imp-1 (IntraMembrane Protease (IMPAS) family)
- oct-1 (Organic cation transporter 1)
- lov-1 (Location of vulva defective 1)
- cil-7 (CILiary localization)
- tax-2 (Cyclic nucleotide-binding domain-containing protein)
- sft-4 (Surfeit locus protein 4 homolog)
- tax-4 (Cyclic nucleotide-gated channel)
- mboa-6 (Lysophospholipid acyltransferase 5)
- pept-2 (Peptide transporter family 2)
- oct-2 (Major facilitator superfamily (MFS) profile domain-containing protein)
- oat-1 (Major facilitator superfamily (MFS) profile domain-containing protein)
- amt-4 (Ammonium transporter)
- pept-3 (Peptide transporter 3)

Gene list: cation transmembrane transport (GO:0098655)
